Kinome_568
Homo sapiens, DSigDB

Evidence: kinase inhibitor profiling, Roche panel

Targets (5):
- AXL (AXL receptor tyrosine kinase): Ki 3.16228 nM
- FLT1 (fms related receptor tyrosine kinase 1): Ki 6.30957 nM
- FLT3 (fms related receptor tyrosine kinase 3): Ki 1.99526 nM
- NLK (nemo like kinase): Ki 5.01187 nM
- SLK (STE20 like kinase): Ki 7.94328 nM
